PHENYLBUTYRYLHYDROXAMIC ACID
Homo sapiens, DGIdb

Targets (11):
- HDAC6 (histone deacetylase 6): DTC
- HDAC8 (histone deacetylase 8): DTC
- HDAC10 (histone deacetylase 10): DTC
- HDAC3 (histone deacetylase 3): DTC
- HDAC11 (histone deacetylase 11): DTC
- HDAC9 (histone deacetylase 9): DTC
- HDAC5 (histone deacetylase 5): DTC
- HDAC7 (histone deacetylase 7): DTC
- HDAC2 (histone deacetylase 2): DTC
- HDAC4 (histone deacetylase 4): DTC
- HDAC1 (histone deacetylase 1): DTC
